ALA(WBbt:0003955)
Caenorhabditis elegans, WormEnrichr library Anatomic Associations WormBase 2018

Set type: genes associated with an anatomical structure

Genes (24):
des-2, gpa-14, unc-53, sra-10, mab-9, deg-3, vav-1, lev-8, gly-18, ida-1, nlp-8, ver-3, unc-47, ceh-17, hlh-29, flp-7, tmc-1, plc-3, snf-11, flp-13, unc-103, ceh-10, let-23, ceh-14
